Organism: Homo sapiens
Source: DSigDB
Evidence: PubChem bioassay activity

Targets (24):
- PAX8 (paired box 8): AC50_uM 4.87 uM
- NOD2 (nucleotide binding oligomerization domain containing 2)
- AHR (aryl hydrocarbon receptor): AhR Potency (uM) 13.3332 uM
- MDM4 (MDM4 regulator of p53)
- HSP90AA1 (heat shock protein 90 alpha family class A member 1): AC50_uM 0.391 uM
- TP53 (tumor protein p53): Potency 7.9433 uM
- ESR1 (estrogen receptor 1): Potency 6.007 uM; Ratio Potency (uM) 15.089 uM
- SLC12A5 (solute carrier family 12 member 5)
- IDH1 (isocitrate dehydrogenase (NADP(+)) 1): Potency 3.6626 uM
- VDR (vitamin D receptor): Potency 21.3138 uM; Potency 35.4813 uM
- NLRP3 (NLR family pyrin domain containing 3)
- PLA2G7 (phospholipase A2 group VII)
- HIF1A (hypoxia inducible factor 1 subunit alpha): Potency 0.1995 uM
- TDP1 (tyrosyl-DNA phosphodiesterase 1): Potency 23.1093 uM
- PPARG (peroxisome proliferator activated receptor gamma): Potency 18.8322 uM
- NOD1 (nucleotide binding oligomerization domain containing 1)
- SIX1 (SIX homeobox 1)
- NR3C1 (nuclear receptor subfamily 3 group C member 1)
- TACC3 (transforming acidic coiled-coil containing protein 3): AC50_uM 7.46 uM
- EHMT2 (euchromatic histone lysine methyltransferase 2): Potency 50.1187 uM
- RBBP8 (RB binding protein 8, endonuclease)
- TNF (tumor necrosis factor)
- ARNT (aryl hydrocarbon receptor nuclear translocator): AC50_uM 7.46 uM
- MDM2 (MDM2 proto-oncogene)

Compound: iodoquinol
